galactosyltransferase activity
Caenorhabditis elegans, Gene Ontology annotations

Catalysis of the transfer of a galactosyl group to an acceptor molecule, typically another carbohydrate or a lipid.

Identifier: GO:0008378
Parent terms: is a hexosyltransferase activity
Child terms with annotated genes: UDP-galactosyltransferase activity (18); beta-1,3-galactosyltransferase activity (12)
Aspect: molecular function
Evidence codes: IDA direct assay

Genes annotated directly (1):
- sqv-3 (Xylosylprotein 4-beta-galactosyltransferase): enables, IDA PMID:11005858

Further genes annotated to more specific terms (17):
- E03H4.3 (N-acetylgalactosaminide beta-1,3-galactosyltransferase)
- galt-1 (Beta-1,4-galactosyltransferase galt-1)
- sqv-2 (Beta-1,3-galactosyltransferase sqv-2)
- C16D9.6 (N-acetylgalactosaminide beta-1,3-galactosyltransferase)
- Y38C1AB.5 (N-acetylgalactosaminide beta-1,3-galactosyltransferase)
- Y38C1AB.1 (N-acetylgalactosaminide beta-1,3-galactosyltransferase)
- C02H6.1 (N-acetylgalactosaminide beta-1,3-galactosyltransferase)
- ZC250.2 (N-acetylgalactosaminide beta-1,3-galactosyltransferase)
- let-268 (Procollagen-lysine,2-oxoglutarate 5-dioxygenase)
- F13G3.6 (Glycosyltransferase 2-like domain-containing protein)
- bus-4 (N-acetylgalactosaminide beta-1,3-galactosyltransferase)
- C38H2.2 (Glycoprotein-N-acetylgalactosamine 3-beta-galactosyltransferase 1)
- bus-22 (uncharacterized protein)
- W09D10.5 (N-acetylgalactosaminide beta-1,3-galactosyltransferase)
- D2045.9 (Glycosyltransferase 25 family member)
- F56H6.1 (N-acetylgalactosaminide beta-1,3-galactosyltransferase)
- C17A2.3 (N-acetylgalactosaminide beta-1,3-galactosyltransferase)
